bile acid metabolic process
Homo sapiens, Harmonizome dataset GO Biological Process Annotations 2023

The chemical reactions and pathways involving bile acids, any of a group of steroid carboxylic acids occurring in bile, where they are present as the sodium salts of their amides with glycine or taurine. (Gene Ontology, GO_0008206)

Link: http://amigo.geneontology.org/amigo/term/GO_0008206
Set type: biological process
Association: gene-biological process associations from curated gene annotations
Measurement: association by literature curation

Genes (32):
- ABCB11 (ATP binding cassette subfamily B member 11)
- ABCD3 (ATP binding cassette subfamily D member 3)
- ACAA1 (acetyl-CoA acyltransferase 1)
- ACOT8 (acyl-CoA thioesterase 8)
- ACOX2 (acyl-CoA oxidase 2)
- AKR1C1 (aldo-keto reductase family 1 member C1)
- AKR1C4 (aldo-keto reductase family 1 member C4)
- AKR1D1 (aldo-keto reductase family 1 member D1)
- AMACR (alpha-methylacyl-CoA racemase)
- BAAT (bile acid-CoA:amino acid N-acyltransferase)
- CYP27A1 (cytochrome P450 family 27 subfamily A member 1)
- CYP39A1 (cytochrome P450 family 39 subfamily A member 1)
- CYP46A1 (cytochrome P450 family 46 subfamily A member 1)
- CYP7A1 (cytochrome P450 family 7 subfamily A member 1)
- CYP7B1 (cytochrome P450 family 7 subfamily B member 1)
- CYP8B1 (cytochrome P450 family 8 subfamily B member 1)
- GBA2 (glucosylceramidase beta 2)
- HSD17B10 (hydroxysteroid 17-beta dehydrogenase 10)
- HSD3B7 (hydroxy-delta-5-steroid dehydrogenase, 3 beta- and steroid delta-isomerase 7)
- NPC1 (NPC intracellular cholesterol transporter 1)
- OSBP (oxysterol binding protein)
- OSBPL1A (oxysterol binding protein like 1A)
- OSBPL2 (oxysterol binding protein like 2)
- OSBPL3 (oxysterol binding protein like 3)
- OSBPL6 (oxysterol binding protein like 6)
- OSBPL7 (oxysterol binding protein like 7)
- OSBPL9 (oxysterol binding protein like 9)
- SCP2 (sterol carrier protein 2)
- SLC27A2 (solute carrier family 27 member 2)
- SLC27A5 (solute carrier family 27 member 5)
- UGT2A1 (UDP glucuronosyltransferase family 2 member A1 complex locus)
- UGT2A2 (UDP glucuronosyltransferase family 2 member A2)
